Cell type: Cancer stem cell, Colorectum, Colorectum Cancer
Species: Homo sapiens
Database: CellMarker 2.0
Papers: Prognostic significance of the cancer stem cell markers CD133, CD44, and CD166 in colorectal cancer. Cancer investigation 2009 (PMID 19626493) | Prognostic impact of the expression of putative cancer stem cell markers CD133, CD166, CD44s, EpCAM, and ALDH1 in colorectal cancer. British journal of cancer 2010 (PMID 20606680) | Characterization of the intestinal cancer stem cell marker CD166 in the human and mouse gastrointestinal tract. Gastroenterology 2010 (PMID 20826154) | Immunohistochemical detection of CD133 is associated with tumor regression grade after chemoradiotherapy in rectal cancer. Medical oncology (Northwood, London, England) 2012 (PMID 22246526) | Combined CD133/CD44 expression as a prognostic indicator of disease-free survival in patients with colorectal cancer. Archives of surgery (Chicago, Ill. : 1960) 2012 (PMID 22250106) | Increased expression of CD133 and reduced dystroglycan expression are strong predictors of poor outcome in colon cancer patients. Journal of experimental & clinical cancer research : CR 2012 (PMID 22964035) | Monoclonal antibodies against Lgr5 identify human colorectal cancer stem cells. Stem cells (Dayton, Ohio) 2012 (PMID 22969042) | Proteomic profiling of tumor-initiating cells in HT-29 human colorectal cancer cells. Biochemical and biophysical research communications 2012 (PMID 22995320)
Tissue: Colorectum
Condition: Colorectum Cancer

Marker genes (19):
- ALCAM (activated leukocyte cell adhesion molecule): reported as CD166; experiment (PMID 19626493, 20606680, 20826154, 27789195); review (PMID 27909729)
- ALDH1A1 (aldehyde dehydrogenase 1 family member A1): reported as ALDH1; experiment (PMID 20606680, 24396478, 25585687)
- BMI1 (BMI1 proto-oncogene, polycomb ring finger): review (PMID 27909729)
- CD24 (CD24 molecule): experiment (PMID 27789195); review (PMID 27909729)
- CD44 (CD44 molecule (IN blood group)): experiment (PMID 19626493, 20606680, 22250106, 22969042, 23318432, 24864242, 24921913, 25625240, 26261008, 27789195, 27806848); review (PMID 27640754, 27909729)
- CD58 (CD58 molecule): review (PMID 27909729)
- CEACAM6 (CEA cell adhesion molecule 6): reported as CD66c; experiment (PMID 23027178); review (PMID 27909729)
- DCLK1 (doublecortin like kinase 1): experiment (PMID 29254234); review (PMID 27909729)
- EPCAM (epithelial cell adhesion molecule): experiment (PMID 20606680); review (PMID 27640754, 27909729)
- ITGA6 (integrin subunit alpha 6): reported as CD49f; review (PMID 27909729)
- ITGB1 (integrin subunit beta 1): reported as CD29; review (PMID 27909729)
- LGR5 (leucine rich repeat containing G protein-coupled receptor 5): experiment (PMID 22969042, 26261008); review (PMID 27909729)
- MSI1 (musashi RNA binding protein 1): review (PMID 27909729)
- NANOG (Nanog homeobox): experiment (PMID 27806848)
- OLFM4 (olfactomedin 4): review (PMID 27909729)
- POU5F1 (POU class 5 homeobox 1): experiment (PMID 27806848)
- PROM1 (prominin 1): reported as CD133; experiment (PMID 19626493, 20606680, 22246526, 22964035, 22969042, 22995320, 23161081, 23174722, 23216926, 23508981, 24339132, 24396478); review (PMID 27909729)
- SOX2 (SRY-box transcription factor 2): experiment (PMID 26261008)
- TNFRSF4 (TNF receptor superfamily member 4): reported as CD134; experiment (PMID 22250106)
